Organism: Danio rerio
Source: Gene Ontology annotations
Aspect: molecular function
Evidence codes: ISS sequence or structural similarity

Genes annotated directly (1):
- park7 (parkinson protein 7): enables, ISS

GO term: glyoxalase (glycolic acid-forming) activity
Catalysis of the reaction: glyoxal + H2O = glycolic acid. Catalysis occurs in the absence of a cofactor.
Identifier: GO:1990422
Parent terms: is a hydro-lyase activity
